Organism: Homo sapiens
Source: Alliance of Genome Resources disease annotations
Evidence codes: IAGP association of genotype and phenotype

Associated genes (1):
- TWIST1 (twist family bHLH transcription factor 1): implicated, IAGP

Disease: Sweeney-Cox syndrome
A syndrome that is characterized by striking facial dysostosis, including hypertelorism, deficiencies of the eyelids and facial bones, cleft palate/velopharyngeal insufficiency, and low-set cupped ears and has material basis in heterozygous mutation in the TWIST1 gene on chromosome 7p21.
Identifier: DOID:0080538
Synonyms: SWCOS
Parent terms: is a autosomal dominant disease; is a syndrome; is a Craniofacial Abnormalities
